Phenotype: increased replication fork pausing at G4 motif
Species: Schizosaccharomyces pombe
Database: PomBase single-locus phenotype annotations
Description: A cellular process phenotype observed in the vegetative growth phase of the life cycle in which replication fork pausing occurs to a greater extent than normal in regions containing G-quartet (G4) motifs.
Identifier: FYPO:0005764
Synonyms: increased replication fork pausing at G-quadruplex; increased replication fork pausing at G-quartet; increased replication fork pausing at G4 motif during vegetative growth
Parent terms: is a increased replication fork pausing

Genes whose perturbation gives this phenotype (1):
- pfh1 (DNA repair and recombination protein): pfh1+ (wild_type, Knockdown, Chromatin immunoprecipitation experiment) PMID:25471935
